# M1 macrophage, Rectum

Organism: Homo sapiens
Source: CellMarker 2.0
Tissue: Rectum
Condition: normal

Marker genes (1):
- CD83 (CD83 molecule): experiment (PMID 32291396)

Cell Ontology: CL:0000863
Papers: Prognostic value of macrophage polarization markers in epithelial neoplasms and melanoma. A systematic review and meta-analysis. Modern pathology : an official journal of the United States and Canadian Academy 2020 (PMID 32291396)
